TRAC
Homo sapiens, Enrichr library BioPlex 2017

Set type: proteins that physically interact with the named protein or belong to its complex
Resource: http://bioplex.hms.harvard.edu/

Genes (10):
- BMP7 (bone morphogenetic protein 7)
- OAF (out at first homolog)
- TUBB3 (tubulin beta 3 class III)
- EOGT (EGF domain specific O-linked N-acetylglucosamine transferase)
- MGAT5 (alpha-1,6-mannosylglycoprotein 6-beta-N-acetylglucosaminyltransferase)
- ITPK1 (inositol-tetrakisphosphate 1-kinase)
- COCH (cochlin)
- ZNG1A (Zn regulated GTPase metalloprotein activator 1A)
- TAF7 (TATA-box binding protein associated factor 7)
- TUBA4A (tubulin alpha 4a)
